Organism: Homo sapiens
Source: Enrichr library Orphanet Augmented 2021
Set type: genes associated with a disease
Resource: http://www.orphadata.org/

Genes (101):
- ACAP2 (ArfGAP with coiled-coil, ankyrin repeat and PH domains 2)
- AKAP10 (A-kinase anchoring protein 10)
- B2M (beta-2-microglobulin)
- BLTP3B (bridge-like lipid transfer protein family member 3B)
- BLZF1 (basic leucine zipper nuclear factor 1)
- BNIP2 (BCL2 interacting protein 2)
- BROX (BRO1 domain and CAAX motif containing)
- CALCOCO2 (calcium binding and coiled-coil domain 2)
- CCPG1 (cell cycle progression 1)
- CD164 (CD164 molecule)
- CDC73 (cell division cycle 73)
- CNEP1R1 (CTD nuclear envelope phosphatase 1 regulatory subunit 1)
- COQ10B (coenzyme Q10B)
- CREBRF (CREB3 regulatory factor)
- CSGALNACT2 (chondroitin sulfate N-acetylgalactosaminyltransferase 2)
- CTBS (chitobiase)
- DAZAP2 (DAZ associated protein 2)
- DDX60L (DExD/H-box 60 like)
- DPP8 (dipeptidyl peptidase 8)
- DTX3L (deltex E3 ubiquitin ligase 3L)
- ELF1 (E74 like ETS transcription factor 1)
- EXOC8 (exocyst complex component 8)
- FBXL3 (F-box and leucine rich repeat protein 3)
- FBXL5 (F-box and leucine rich repeat protein 5)
- FNIP1 (folliculin interacting protein 1)
- FOXN2 (forkhead box N2)
- GIT2 (GIT ArfGAP 2)
- GLIPR1 (GLI pathogenesis related 1)
- HBP1 (HMG-box transcription factor 1)
- HCFC2 (host cell factor C2)
- HELQ (helicase, POLQ like)
- HERPUD2 (HERPUD family member 2)
- HIPK3 (homeodomain interacting protein kinase 3)
- IQGAP1 (IQ motif containing GTPase activating protein 1)
- IRAK4 (interleukin 1 receptor associated kinase 4)
- ITSN2 (intersectin 2)
- KCTD18 (potassium channel tetramerization domain containing 18)
- LAMP2 (lysosome associated membrane protein 2)
- LNPEP (leucyl and cystinyl aminopeptidase)
- LYST (lysosomal trafficking regulator)
- MARCHF7 (membrane associated ring-CH-type finger 7)
- MBNL1 (muscleblind like splicing regulator 1)
- MIER1 (MIER1 transcriptional regulator)
- MOB1A (MOB kinase activator 1A)
- MORC3 (MORC family CW-type zinc finger 3)
- MR1 (major histocompatibility complex, class I-related)
- MTMR6 (myotubularin related protein 6)
- NCK1 (NCK adaptor protein 1)
- NEK7 (NIMA related kinase 7)
- OSTM1 (osteoclastogenesis associated transmembrane protein 1)
- PARP9 (poly(ADP-ribose) polymerase family member 9)
- PCGF5 (polycomb group ring finger 5)
- PGGT1B (protein geranylgeranyltransferase type I subunit beta)
- PIGB (phosphatidylinositol glycan anchor biosynthesis class B)
- POLK (DNA polymerase kappa)
- PYROXD1 (pyridine nucleotide-disulphide oxidoreductase domain 1)
- RAB29 (RAB29, member RAS oncogene family)
- RAB33B (RAB33B, member RAS oncogene family)
- RAP1B (RAP1B, member of RAS oncogene family)
- RBM43 (RNA binding motif protein 43)
- RNASEL (ribonuclease L)
- RNF13 (ring finger protein 13)
- RNF6 (ring finger protein 6)
- SAMD9 (sterile alpha motif domain containing 9)
- SAMD9L (sterile alpha motif domain containing 9 like)
- SCAF11 (SR-related CTD associated factor 11)
- SHOC2 (SHOC2 leucine rich repeat scaffold protein)
- SLC30A7 (solute carrier family 30 member 7)
- SLU7 (spliceosome associated SLU7)
- SNRK (SNF related kinase)
- SOAT1 (sterol O-acyltransferase 1)
- SP100 (SP100 nuclear body protein)
- SPPL2A (signal peptide peptidase like 2A)
- SPTY2D1 (SPT2 chromatin protein domain containing 1)
- STK17B (serine/threonine kinase 17b)
- STXBP3 (syntaxin binding protein 3)
- TANK (TRAF family member associated NFKB activator)
- TENT2 (terminal nucleotidyltransferase 2)
- THAP6 (THAP domain containing 6)
- TMBIM4 (transmembrane BAX inhibitor motif containing 4)
- TMED5 (transmembrane p24 trafficking protein 5)
- TMEM167B (transmembrane protein 167B)
- TMF1 (TATA element modulatory factor 1)
- TOR1AIP1 (torsin 1A interacting protein 1)
- TRIM38 (tripartite motif containing 38)
- TRMO (tRNA methyltransferase O)
- TSNAX (translin associated factor X)
- UBR2 (ubiquitin protein ligase E3 component n-recognin 2)
- UHMK1 (U2AF homology motif kinase 1)
- USP15 (ubiquitin specific peptidase 15)
- USP38 (ubiquitin specific peptidase 38)
- VCPIP1 (valosin containing protein interacting protein 1)
- VPS4B (vacuolar protein sorting 4 homolog B)
- WASHC4 (WASH complex subunit 4)
- XRN1 (5'-3' exoribonuclease 1)
- ZBTB1 (zinc finger and BTB domain containing 1)
- ZC3HAV1 (zinc finger CCCH-type containing, antiviral 1)
- ZNF148 (zinc finger protein 148)
- ZNF654 (zinc finger protein 654)
- ZNF800 (zinc finger protein 800)
- ZNFX1 (zinc finger NFX1-type containing 1)

Gene set: TOR1AIP1-related limb-girdle muscular dystrophy ORPHA:424261
